# Emodin

Organism: Homo sapiens
Source: miEAA, SM2miR mature

microRNAs (35):
hsa-let-7a-3p, hsa-miR-10b-3p, hsa-miR-1238-3p, hsa-miR-125b-5p, hsa-miR-1268a, hsa-miR-1290, hsa-miR-135a-5p, hsa-miR-135b-5p, hsa-miR-137-3p, hsa-miR-141-3p, hsa-miR-153-3p, hsa-miR-16-1-3p, hsa-miR-18b-3p, hsa-miR-199a-3p, hsa-miR-199b-3p, hsa-miR-218-5p, hsa-miR-221-3p, hsa-miR-222-3p, hsa-miR-29a-5p, hsa-miR-301a-3p, hsa-miR-302d-3p, hsa-miR-32-3p, hsa-miR-34a-5p, hsa-miR-363-3p, hsa-miR-373-3p,
hsa-miR-374b-3p, hsa-miR-490-5p, hsa-miR-504-5p, hsa-miR-512-3p, hsa-miR-548c-5p, hsa-miR-549a-3p, hsa-miR-590-3p, hsa-miR-632, hsa-miR-675-5p, hsa-miR-938
